glycerol biosynthetic process
Canis lupus familiaris, Gene Ontology annotations

The chemical reactions and pathways resulting in the formation of glycerol, 1,2,3-propanetriol, a sweet, hygroscopic, viscous liquid, widely distributed in nature as a constituent of many lipids.

Identifier: GO:0006114
Synonyms: glycerol anabolism; glycerol biosynthesis; glycerol formation; glycerol synthesis
Parent terms: is a glycerol metabolic process; is a alditol biosynthetic process
Aspect: biological process
Evidence codes: IEA electronic annotation

Genes annotated directly (1):
- PGP (phosphoglycolate phosphatase): involved in, IEA
